Organism: Homo sapiens
Source: Harmonizome dataset CTD Gene-Chemical Interactions
Set type: chemical
Association: gene-chemical associations by manual literature curation
Measurement: association by literature curation

Genes (8):
- PLG (plasminogen)
- SHBG (sex hormone binding globulin)
- F2 (coagulation factor II, thrombin)
- LHB (luteinizing hormone subunit beta)
- PGR (progesterone receptor)
- FSHB (follicle stimulating hormone subunit beta)
- SERPINC1 (serpin family C member 1)
- PCNA (proliferating cell nuclear antigen)

Set: Contraceptives, Oral, Combined
Link: http://ctdbase.org/detail.go?type=chem&acc=D003277
